Motor Cortex-cluster-VIP+ BSPRY+ Layer 2-5 GABAergic Neuron
Homo sapiens, Enrichr library Azimuth 2023

Set type: marker genes of a cell type
Resource: https://azimuth.hubmapconsortium.org/

Genes (9):
- SFMBT2 (Scm like with four mbt domains 2)
- VIP (vasoactive intestinal peptide)
- CA10 (carbonic anhydrase 10 (inactive))
- RGS16 (regulator of G protein signaling 16)
- ST18 (ST18 C2H2C-type zinc finger transcription factor)
- BSPRY (B-box and SPRY domain containing)
- SHISA8 (shisa family member 8)
- SLC22A3 (solute carrier family 22 member 3)
- PCDH7 (protocadherin 7)
